GO term: sodium channel activity
Species: Mus musculus
Database: Gene Ontology annotations
Description: Enables the energy-independent facilitated diffusion of a sodium ion through a transmembrane aqueous pore or channel.
Identifier: GO:0005272
Parent terms: is a monoatomic cation channel activity; is a sodium ion transmembrane transporter activity
Child terms with annotated genes: voltage-gated sodium channel activity (24); ligand-gated sodium channel activity (17); bile acid-gated sodium channel activity (1)
Aspect: molecular function
Evidence codes: IBA biological aspect of ancestor; IDA direct assay; IEA electronic annotation; IGI genetic interaction; ISO sequence orthology; ISS sequence or structural similarity; TAS traceable author statement

Genes annotated directly (14):
- Scnn1g (sodium channel, nonvoltage-gated 1 gamma): contributes to, IDA PMID:16941024; ISO; IEA | enables, IDA PMID:10409305; IGI with Scnn1a PMID:17715136; IGI with Scnn1b PMID:17715136; IEA
- Scnn1b (sodium channel, nonvoltage-gated 1 beta): contributes to, IDA PMID:16941024; ISO; IEA | enables, IDA PMID:10409305; IGI with Scnn1a PMID:17715136; IGI with Scnn1g PMID:17715136; IEA
- Pkd2 (polycystin 2, transient receptor potential cation channel): enables, IDA PMID:29443690; IEA
- Asic5 (acid-sensing ion channel family member 5): enables, IDA PMID:20656685; IEA
- Scn9a (sodium channel, voltage-gated, type IX, alpha): enables, TAS; IEA
- Pkd2l1 (polycystic kidney disease 2-like 1): enables, IBA; IEA; ISO
- Kcnk1 (potassium channel, subfamily K, member 1): enables, ISS; ISO; IEA
- Mcoln3 (mucolipin 3): enables, IDA PMID:17989217
- Scn3a (sodium channel, voltage-gated, type III, alpha): enables, TAS; IEA
- Mcoln1 (mucolipin 1): enables, IDA PMID:17989217
- Scn7a (sodium channel, voltage-gated, type VII, alpha): enables, IDA (occurs in glial cell; occurs in subfornical organ) PMID:16223844; IDA PMID:17408578; IBA; IEA; 1 more
- Scnn1a (sodium channel, nonvoltage-gated 1 alpha): contributes to, IDA PMID:16941024; ISO; IEA | enables, IDA PMID:10409305; IGI with Scnn1g PMID:17715136; IGI with Scnn1b PMID:17715136; IEA; 1 more
- Scn2a (sodium channel, voltage-gated, type II, alpha): enables, TAS; IEA
- Trpm5 (transient receptor potential cation channel, subfamily M, member 5): enables, IDA PMID:12842017; IDA PMID:14657398; IEA; ISO

Genes annotated directly: enables, IEA; ISO (5):
Kcnk3, Kcnk9, P2rx7, Slc4a11, Trpv3

Genes annotated directly: enables, IEA (6):
- Scn4a (sodium channel, voltage-gated, type IV, alpha)
- Asic3 (acid-sensing ion channel 3)
- Asic2 (acid-sensing ion channel 2)
- Asic4 (acid-sensing ion channel family member 4)
- Asic1 (acid-sensing ion channel 1)
- Scn1a (sodium channel, voltage-gated, type I, alpha)

Further genes annotated to more specific terms (25):
- Cacna1h (calcium channel, voltage-dependent, T type, alpha 1H subunit)
- Hcn1 (hyperpolarization activated cyclic nucleotide gated potassium channel 1)
- Tmem43 (transmembrane protein 43)
- Scn5a (sodium channel, voltage-gated, type V, alpha)
- Nalcn (sodium leak channel, non-selective)
- Hcn2 (hyperpolarization-activated, cyclic nucleotide-gated K+ 2)
- Grik3 (glutamate receptor, ionotropic, kainate 3)
- Hcn4 (hyperpolarization-activated, cyclic nucleotide-gated K+ 4)
- Scn4b (sodium channel, type IV, beta)
- Grik4 (glutamate receptor, ionotropic, kainate 4)
- Cacna1g (calcium channel, voltage-dependent, T type, alpha 1G subunit)
- Grik1 (glutamate receptor, ionotropic, kainate 1)
- Tpcn2 (two pore segment channel 2)
- Grin1 (glutamate receptor, ionotropic, NMDA1 (zeta 1))
- Scn11a (sodium channel, voltage-gated, type XI, alpha)
- Grik5 (glutamate receptor, ionotropic, kainate 5 (gamma 2))
- Scn8a (sodium channel, voltage-gated, type VIII, alpha)
- Cacna1i (calcium channel, voltage-dependent, alpha 1I subunit)
- Gria2 (glutamate receptor, ionotropic, AMPA2 (alpha 2))
- Hcn3 (hyperpolarization-activated, cyclic nucleotide-gated K+ 3)
- Scn10a (sodium channel, voltage-gated, type X, alpha)
- Scn2b (sodium channel, voltage-gated, type II, beta)
- Tpcn1 (two pore channel 1)
- Grik2 (glutamate receptor, ionotropic, kainate 2 (beta 2))
- Scn3b (sodium channel, voltage-gated, type III, beta)
